Organism: Mus musculus
Source: Enrichr library MGI Mammalian Phenotype Level 4 2024
Set type: genes associated with a phenotype
Resource: http://www.informatics.jax.org/

Genes (48):
Ak1, Rcan1, Lepr, Ccr5, Tirap, Ccr2, Ncf1, Mir214, Nt5e, Prkn, Map3k5, Agtr2, Apod, Tgm2, Hmox1, G6pdx, Mmp9, Adora2b, Camk2d, Trp53, F13a1, Timp4, Ccr1, Lims2, CCL13,
Postn, Esr2, Tmlhe, Cd44, Timp1, Mmp2, Mapk14, Lep, Ryr2, Pla2g5, Mydgf, Cd36, Mapkapk2, Cd82, Aifm1, F2r, Mmp7, Tlr2, Kit, Rfx4, Plin5, Spp1, Fgf2

Gene set: Abnormal Response To Cardiac Infarction MP:0000343
